hereditary spastic paraplegia 26
Rattus norvegicus, Alliance of Genome Resources disease annotations

A hereditary spastic paraplegia that has material basis in mutation in the B4GALNT1 gene on chromosome 12q13.

Identifier: DOID:0110777
Synonyms: autosomal recessive spastic paraplegia 26; autosomal recessive spastic paraplegia type 26; B4GALNT1-RELATED CONDITION; GM2 synthase deficiency; SPG26
Parent terms: is a autosomal recessive disease; is a hereditary spastic paraplegia
Evidence codes: IEA electronic annotation

Associated genes (1):
- B4galnt1 (beta-1,4-N-acetyl-galactosaminyl transferase 1): implicated via orthology, IEA based on B4GALNT1 (Hsa)
